Organism: Escherichia coli K-12
Source: Gene Ontology annotations
Aspect: biological process
Evidence codes: IEA electronic annotation

Genes annotated directly (2):
- lptA: involved in, IEA
- lptC: involved in, IEA

Further genes annotated to more specific terms (1):
- murJ (lipid II flippase MurJ)

GO term: glycolipid transport
The directed movement of glycolipids, compounds containing (usually) 1-4 linked monosaccharide residues joined by a glycosyl linkage to a lipid, into, out of or within a cell, or between cells, by means of some agent such as a transporter or pore.
Identifier: GO:0046836
Parent terms: is a lipid transport; is a carbohydrate derivative transport
Child terms with annotated genes: glycolipid translocation (1)
